GO term: uridine transmembrane transport
Species: Escherichia coli K-12
Database: Gene Ontology annotations
Description: The directed movement of uridine, uracil riboside, across a lipid bilayer, by means of some agent such as a transporter or pore.
Identifier: GO:0015862
Parent terms: is a pyrimidine nucleoside transport; is a pyrimidine-containing compound transmembrane transport; is a nucleoside transmembrane transport
Aspect: biological process
Evidence codes: IDA direct assay; IEA electronic annotation

Genes annotated directly (4):
- nupC (nucleoside:H(+) symporter NupC): involved in, IEA
- nupG (nucleoside:H(+) symporter NupG): acts upstream of or within, IDA PMID:15513740
- xapB (xanthosine:H(+) symporter XapB): involved in, IEA
- yegT (putative transporter YegT): involved in, IEA
